Organism: Homo sapiens
Source: miEAA, NPInter precursor

microRNAs (2):
hsa-mir-181c, hsa-mir-181d

microRNA set: CTD-2010I16.1
